Organism: Mus musculus (genes given as human orthologs)
Source: Harmonizome dataset MPO Gene-Phenotype Associations
Set type: phenotype
Association: gene-phenotype associations from phenotyping studies of knockout mice
Measurement: association by various assays depending on phenotype

Genes (7):
SLC30A4, AHR, HR, CTSV, ABCA12, SGPP1, TTC7A

Gene list: thick epidermis stratum granulosum
increased thickness of the layer of flattened cells containing basophilic granules of keratohyalin and lying just above the stratum spinosum (spiny layer) of the epidermis (Mammalian Phenotype Ontology, MP_0009599)
Link: http://www.informatics.jax.org/searches/Phat.cgi?id=MP:0009599
